negative regulation of growth hormone receptor signaling pathway
Macaca mulatta, Gene Ontology annotations

Any process that decreases the rate, frequency or extent of the growth hormone receptor signaling pathway. The growth hormone receptor signaling pathway is the series of molecular signals generated as a consequence of growth hormone receptor binding to its physiological ligand.

Identifier: GO:0060400
Synonyms: negative regulation of growth hormone receptor signalling pathway
Parent terms: is a negative regulation of signal transduction; is a regulation of growth hormone receptor signaling pathway
Regulates: negatively regulates growth hormone receptor signaling pathway
Aspect: biological process
Evidence codes: IEA electronic annotation

Genes annotated directly (3):
- GDF15 (growth differentiation factor 15): involved in, IEA
- LEPROT (leptin receptor overlapping transcript): involved in, IEA
- SOCS2 (suppressor of cytokine signaling 2): involved in, IEA
